# SBI-477

Organism: Homo sapiens
Source: Probes & Drugs

Targets (7):
- ALDH1A1 (aldehyde dehydrogenase 1 family member A1): biochemical pActivity 4.4
- GAA (alpha glucosidase): biochemical pActivity 4.75
- LMNA (lamin A/C): biochemical pActivity 4.85
- MAPK1 (mitogen-activated protein kinase 1): biochemical pActivity 4.4
- MAPT (microtubule associated protein tau): biochemical pActivity 5.03
- PTBP1 (polypyrimidine tract binding protein 1): biochemical pActivity 4.58
- RORC (RAR related orphan receptor C): biochemical pActivity 5.45
